# peptidyl-lysine modification (GO:0018205)

Organism: Drosophila melanogaster
Source: FlyEnrichr library GO Biological Process 2018
Set type: genes annotated to a Gene Ontology biological process

Genes (20):
Btnd, CR11023, pira, mof, Aos1, Uba2, Plod, Hcs, narya, Elp3, Lipt2, velo, nenya, CG32110, Ulp1, Pop5, lwr, Sumo, Lipt1, Las
